Organism: Saccharomyces cerevisiae S288C
Source: Gene Ontology annotations
Aspect: biological process
Evidence codes: IMP mutant phenotype

Genes annotated directly (1):
- LEU5: involved in, IMP PMID:11158296

GO term: coenzyme A transport
The directed movement of coenzyme A into, out of or within a cell, or between cells, by means of some agent such as a transporter or pore. Coenzyme A, 3'-phosphoadenosine-(5')diphospho(4')pantatheine, is an acyl carrier in many acylation and acyl-transfer reactions in which the intermediate is a thiol ester.
Identifier: GO:0015880
Parent terms: is a organophosphate ester transport; is a nucleobase-containing compound transport; is a sulfur compound transport
Child terms with annotated genes: coenzyme A transmembrane transport (1)
